Ribosome
Homo sapiens, Harmonizome dataset COMPARTMENTS Text-mining Protein Localization Evidence Scores 2025

An intracellular organelle, about 200 A in diameter, consisting of RNA and protein. It is the site of protein biosynthesis resulting from translation of messenger RNA (mRNA). It consists of two subunits, one large and one small, each containing only protein and RNA. Both the ribosome and its subunits are characterized by their sedimentation coefficients, expressed in Svedberg units (symbol: S). Hence, the prokaryotic ribosome (70S) comprises a large (50S) subunit and a small (30S) subunit, while the eukaryotic ribosome (80S) comprises a large (60S) subunit and a small (40S) subunit. Two sites on the ribosomal large subunit are involved in translation, namely the aminoacyl site (A site) and peptidyl site (P site). Ribosomes from prokaryotes, eukaryotes, mitochondria, and chloroplasts have characteristically distinct ribosomal proteins. (Gene Ontology, GO_0005840)

Link: http://amigo.geneontology.org/amigo/term/GO:0005840
Set type: cellular component
Association: protein-cellular component associations from automated text-mining of biomedical literature
Measurement: association by text-mining

Genes (1000):
EIF4E, RPS6KB1, MTOR, EIF4G1, RPS6, RPS6KA1, EIF4A1, AKT1, GAPDH, EIF4A2, EEF2, RPL11, EIF4EBP1, RPL5, TP53, POLI, RPS6KA3, EEF1A1, RPS6KA2, MYC, RPS3, RPLP0, RPS19, BCKDHA, POLR2B,
RPS6KB2, EIF1, PIK3CA, RPL22, EIF4B, PIK3CG, PIK3CB, PABPC1, INS, EIF5, FBL, RPL3, GFM1, RPL10A, RPTOR, HSPA4, PIWIL4, RPS14, PIWIL1, CLPP, EIF2S1, RPS2, RPL4, IL6, RPS26,
TNF, CD4, MRRF, RPS10, RPS20, PTGS1, MDM2, RPS16, RPS15, RPL26, CD8A, HSPD1, EIF2AK4, RPL32, TSC2, PTEN, IFNG, EEF1A2, UBTF, RPL13A, DICER1, RPS24, RPL7, NPM1, EIF6,
IL1B, FMR1, H3-4, RPS23, RPL19, HSP90AA1, AARS1, RACK1, XRN1, ATP5IF1, H3-5, H3-7, HSP90AB1, ABCE1, PPP1CA, RICTOR, DKC1, TBL1X, TGFB1, RPL12, DNAH8, RPS25, UPF1, POLR2A, RPS8,
RPL6, RPS28, EIF5B, TSFM, BCL2, MAPK3, RHEB, RPL35A, JUN, AGO2, HIF1A, RPS18, RPS27, EGFR, RPS17, MLST8, RPS29, RPS9, RPL9, EIF2AK2, DROSHA, RPS5, SH2D3A, CASP3, CCND1,
RAD51, RPL30, CTNNB1, RPS13, IGF1, RPL38, IL10, RPL8, TBP, SIRT1, RPL18, ELAVL1, STAT3, MATK, EIF3B, RRN3, RPS7, EGF, RPS11, RPL31, RPL23A, RPLP1, RPL14, RPL29, RPL27,
RPL27A, PIK3C3, RPS12, NOP56, HBS1L, MRPS7, FAM20C, RPL35, CALM3, EIF4A3, G3BP1, PGK1, AKT1S1, CREB1, RPL7A, PTPRC, LTN1, FOS, NFKB1, GOLPH3, ZNF598, HPRT1, SEC61A1, METTL3, HNRNPC,
NOP58, POTEF, IL2, CDKN2A, MYB, RPS3A, CALML3, RPSA, EIF4G2, CALML5, CALML4, CALML6, ESR1, ERBB2, YBX1, RIGI, NMD3, SRC, RPL36, RPL15, CYCS, H2BC21, ATM, CXCL8, IFNA1,
EEF1B2, RPL39, NGDN, GSK3B, RPS27A, HSPE1, PCNA, EEF2K, ULK1, TIA1, UBA52, PKM, TLR4, CCL2, EIF2AK3, HNRNPA1, AGO1, SIRT2, PPARGC1A, RPL37, SLCO6A1, IFNB1, HSPA5, XPO1, B2M,
FKBP1A, MAPKAP1, DNAJB1, OCA2, RPS15A, EIF3D, RPL34, FXR1, FOXO1, EXOSC10, CDPF1, ACE, FOXO3, DDX3X, RPS4X, IRS1, CHD7, RPL28, MAP2K1, FUS, RPL21, NOB1, ANXA5, LSM2, ADCY10,
LGALS4, YTHDF3, HSPA8, RIOK2, NOP2, RPL36A, DEPTOR, ACE2, ERVW-1, XBP1, H2AC20, EIF3J, IL4, INSR, PARP1, RNASEL, YTHDF1, NHP2, STAT1, TCOF1, DCP2, SOX2, RPL36AL, RPS21, YTHDF2,
TFAM, EIF3C, PPARG, UCN, TRIM21, CDK2, IGF1R, CD44, FN1, PRKACB, ATF4, TUB, RBM8A, BYSL, HNRNPDL, HNRNPK, EIF3E, NXF1, HNRNPA2B1, UPF2, DDX6, VCP, CDK1, CD19, CDK4,
FOXP3, EEFSEC, SRSF1, MYH14, PRKACG, BDNF, SRP54, GNL2, BCL2L1, IL1A, GRPEL1, NOP10, FXR2, TARDBP, DHFR, ITGAM, SGK1, CCNL2, LINS1, RPL41, BECN1, NSUN2, RPLP2, CD34, EIF2S3,
WDR12, E2F1, BRAF, CTRL, IGF2BP1, IFIH1, PNPT1, BRCA1, TIAL1, BAX, SNU13, TPI1, CSF2, MTREX, LTV1, CANX, SQSTM1, EIF4G3, ERV3-1, KRT76, ERVFRD-1, UPF3A, MDN1, GLB1, CLPB,
LARP1, NEMF, TERT, ATG5, METTL14, EIF2S2, CD274, DNMT1, SDHC, FTO, EIF2D, RABIF, RO60, SDHA, IGF2, HDAC9, ADAR, PAPOLA, ATG7, KIT, PTBP1, ST8SIA2, GTPBP4, ISG15, MTIF2,
DHX9, H4C7, POU5F1, RPS6KA6, LARS1, CALR, APP, EIF3H, DDX56, MRPL36, NSUN4, PAPOLB, TSR1, PAPOLG, MRPL12, DHX29, STK11, EIF4H, KAT2B, YTHDC1, MYCN, YARS2, HDAC1, LSG1, MMP9,
RPF2, EZH2, IRF3, TLR2, EIF3G, YBEY, MAPK1, NANOG, ATF6, HNRNPD, DGCR8, TMC6, RIOK1, RPL23, EGR1, KAT2A, LEP, SIRT7, YME1L1, FURIN, GCN1, APOE, TSC1, MARS1, PCBP2,
ALKBH5, RPL18A, SMG1, SSB, POLRMT, TCHP, TLR3, VDAC1, BOP1, COL1A1, ASZ1, MARS2, EIF3F, GATA1, MCL1, GABARAPL1, SKIC2, EP300, SRSF3, ALKBH1, LARS2, CLPX, PPIA, PABPN1, CPEB1,
LOC102724560, YARS1, EEF1G, KLF4, CDKN1B, CCL5, DIS3, RPL37A, DHX15, PDCD11, ABL1, RPS27L, PES1, ERN1, NRAS, DNAJC2, GABARAPL2, CD28, SARS2, LDHA, TFRC, MKNK1, MTERF1, TEF, PAICS,
LOC124905743, TNRC6A, STX2, CTRB1, PDCD4, ZNF609, TSR2, EIF4E2, SLC2A1, GTF3A, FAM107B, SMG6, CTRB2, MYD88, TARS1, ILF3, SOD1, FCGR3B, TARS2, DDX5, EPRS1, MAVS, TFB1M, CCNA2, TLR7,
TOP2A, LOX, SARS1, CXCL1, CTCF, IDH1, RPS4Y1, EIF3I, OXA1L, YTHDC2, EIF2AK1, STAT5A, TRIM25, CXCR4, RUNX1, CTLA4, ITGAX, DNMT3A, MTIF3, RPL22L1, RRS1, DDIT4, SDHB, SREBF1, TMPRSS2,
MTERF4, CCNB1, CNOT1, TRMT112, NSA2, ERAL1, GCG, GUSB, TOMM20, SOX9, TOP1, PNO1, NFKBIA, GFAP, IFIT1, BUD23, DNAJC21, GLIS3, CDK6, ENO1, BCL2L11, MAPK8, CNOT4, BIRC5, RELA,
PRKDC, AKT2, TARS3, DHFR2, JAK2, SMG5, LRPPRC, SNCA, H1-0, H1-8, SRSF2, MAP1LC3B, XRN2, HARS1, EIF4EBP2, STAT5B, WTAP, PPARA, IARS2, GPT, SNRNP70, GNL3, YY1, HSPA9, MRPS22,
IARS1, PINK1, CD36, STUB1, NSUN5, COX4I1, MRTO4, MBNL1, PECAM1, FLT3, GZMB, YRDC, NOTCH1, NUFIP1, XIAP, MX1, MAPT, CASP8, HDAC2, RRP12, PSMD5, PCBP1, MRPS18B, IDH2, XPO5,
PTGS2, NUCB1, REL, SCARB1, CHEK1, IFNA17, SNAI1, ATF3, IRF7, RSL24D1, EIF3M, ASCC3, FTSJ1, GTPBP2, GRSF1, TLR9, AKT3, IL18, CCL3, IL3, MRPL58, ATP4A, SPI1, SECISBP2, UPF3B,
MALSU1, TRDMT1, MDM4, ATP12A, PRSS57, EFL1, HSPB1, RCL1, EMG1, IL13, ANG, CD63, NCBP1, MYOD1, LIN28A, HSP90B1, IL7R, NOP53, VARS1, ACO1, PELO, CCL4, ATG12, RUNX2, NR3C1,
DR1, PRR5, HNRNPL, CASP9, SNRPA, HSPA1B, RHOA, SRP9, FGF13, MMUT, RRM2, PDGFRA, HRAS, ICAM1, SOD2, FBXW7, MRPS5, TBK1, TFEB, RRM1, SYNCRIP, ADIPOQ, MRPS30, GPX3, MMP2,
SRP14, LSM1, PLEK, FAU, NAT10, DNMT3B, KARS1, H2AZ1, HNRNPU, CASP1, KDR, COL1A2, UBC, SMG7, NOLC1, NOL6, VARS2, CSDE1, EDC3, MRPL11, PARN, BMS1, PDGFRB, RPS6KA5, IRF1,
SUMO1, GPX2, PPIG, CD69, CD74, ALYREF, SIRT6, ATXN2, SMARCA4, METTL1, CWC15, CD9, ZNF569, FGF4, ANKZF1, PA2G4, RAG1, CD81, SCARB2, LAMP1, ATF5, UQCRFS1, CFTR, METTL5, FTSJ3,
LCK, EBNA1BP2, YWHAZ, FBXO32, FGF7, MAF, CEBPA, IFNA2, P4HB, TOMM70, PTCD3, NF1, PRKCA, PDCD1, VIM, TWNK, DDIT3, WDR74, FGF9, LTF, MAP1B, PGR, MTRF1L, IL7, PUS7,
CDC42, ATG13, ADA, TBX21, CCR5, SLC2A4, METTL16, PAX6, DTD1, MRM2, EPCAM, HSPB3, STAU1, NFE2L2, STX1A, GADD45A, MMP10, ACLY, SEC62, LOC102723407, FGF10, KAT6B, H6PD, SMAD3, CD40,
DHPS, BCR, H2AX, GPX7, CD86, EIF3K, CTTNBP2, PLK1, TJP1, HDAC3, RARS2, QARS1, SIRT3, MECP2, UTP14A, NTSR1, FGF8, SMAD2, UTP18, MTG2, CD68, HAVCR2, POMC, MDH2, EPAS1,
MTFMT, TOMM40, ACO2, TFB2M, CD38, CENPB, HBB, NOP14, ZFP36, REEP5, FGF5, KITLG, PLEK2, CSF3, CREBBP, GPX8, CTSS, GTF3C1, CTSL, DDX17, GATA3, SEC63, GPX5, DNTT, HEATR1,
MBNL2, CCR7, GFM2, OAS1, CXCL12, OCLN, RBFOX3, CSF1, EIF3L, GPX6, WARS1, PUS1, IL5, FTH1, MSTN, MKI67, PRMT5, BRD4, MTG1, ALPL, HSPA1A, FGF18, FOXM1, ATP7A, EDF1,
ELAC2, HSPB2, RPL39L, PAIP1, MRPL1, MRPS27, EIF2B5, RPL10L, CAMK2A, FGF3, PPP1R8, CNGA1, YAP1, ZNF629, FGF17, ZNF436, PPP1CB, IL15, NUP98, GSK3A, MFN2, MAGOHB, MRPL13, JAK1, ZNF763,
DDX28, ZNF44, PWP2, AARS2, BRCA2, KHSRP, SLIRP, ZNF501, FGF20, ALPP, TET2, CS, CCNA1, MRPS16, LMNA, WARS2, IRS2, SELL, PGK2, NGF, ATG3, EEF1D, IL22, PPP1R15A, CAPRIN1,
G3BP2, SERBP1, ZEB1, BNIP3, SRF, UTP4, XRCC6, TTF1, MYOM2, PARS2, DDX52, DCP1A, MT1E, FGF16, RPL3L, SOCS3, MMP11, SLC1A5, RPL17-C18orf32, RB1CC1, SFPQ, MRPL45, AIF1, FGF6, CCND2,
ETS1, SHH, NIP7, TRAF6, HMGCR, KHDRBS1, PUM3, ALKBH8, NCBP2, BAZ2A, PFAS, RAD52, JAG2, MYOG, AGO4, IGF2BP2, CX3CR1, LAP3, NCAM1, ALK, TLR8, CD80, FGF22, CCN2, SCD,
LMNB1, SHMT2, TUFM, HPGDS, HLA-A, PRMT1, ACTG1, APAF1, NONO, GLUL, GALK1, SURF6, CTSB, PFKM, THY1, MBNL3, NTRK1, VCL, PRKN, CKM, MAPK14, HNRNPH1, KDM1A, DHX30, IKBKB,
VIRMA, CEBPB, SMAD4, NES, STAT2, CD3E, RIOX1, RRP7A, IFNAR1, DDX1, IFIT3, ANXA2, TRMT10C, TLR5, RRP8, FGFR1, SMARCA5, MAF1, DNM1L, ATRX, RIOX2, BMAL1, RRP9, DHX36, MRM3
